Organism: Rattus norvegicus
Source: Gene Ontology annotations
Aspect: biological process
Evidence codes: IBA biological aspect of ancestor; IEA electronic annotation; ISO sequence orthology; ISS sequence or structural similarity

Genes annotated directly (5):
- Akr1c2 (aldo-keto reductase family 1, member C2): involved in, ISO
- Akr1d1 (aldo-keto reductase family 1, member D1): involved in, ISO
- Cck (cholecystokinin): involved in, IEA; IBA
- Akr1c1 (aldo-keto reductase family 1, member C1): involved in, ISO
- Dao (D-amino-acid oxidase): involved in, ISS; IEA; ISO

Genes annotated directly: involved in, IEA (7):
Col7a1, Ucn2, Ucn3, Clpsl2, Cyp39a1, Clps, Lrcol1

Further genes annotated to more specific terms (90):
- Slc26a6 (solute carrier family 26 member 6)
- Tlr9 (toll-like receptor 9)
- Cckbr (cholecystokinin B receptor)
- Nmu (neuromedin U)
- Zfp830 (zinc finger protein 830)
- Trpc1 (transient receptor potential cation channel, subfamily C, member 1)
- Chrm5 (cholinergic receptor, muscarinic 5)
- Chrm3 (cholinergic receptor, muscarinic 3)
- Cd36 (CD36 molecule)
- Copa (coat protein complex I subunit alpha)
- Npc1l1 (NPC1 like intracellular cholesterol transporter 1)
- Gcnt3 (glucosaminyl (N-acetyl) transferase 3, mucin type)
- Asah2 (N-acylsphingosine amidohydrolase 2)
- Muc2 (mucin 2, oligomeric mucus/gel-forming)
- Muc13 (mucin 13, cell surface associated)
- Nppc (natriuretic peptide C)
- Aqp1 (aquaporin 1)
- Gpr39 (G protein-coupled receptor 39)
- Chrm1 (cholinergic receptor, muscarinic 1)
- Heph (hephaestin)
- LOC100360522 (ribosomal protein P1-like)
- Ireb2 (iron responsive element binding protein 2)
- Cckar (cholecystokinin A receptor)
- Rbp4 (retinol binding protein 4)
- Tlr4 (toll-like receptor 4)
- Tff3 (trefoil factor 3)
- Vdr (vitamin D receptor)
- Vsig1 (V-set and immunoglobulin domain containing 1)
- Abcb1a (ATP binding cassette subfamily B member 1A)
- Inava (innate immunity activator)
- Hspb1 (heat shock protein family B (small) member 1)
- Kcnn4 (potassium calcium-activated channel subfamily N member 4)
- Nod2 (nucleotide-binding oligomerization domain containing 2)
- Tmem237 (transmembrane protein 237)
- Ghrl (ghrelin and obestatin prepropeptide)
- Mdk (midkine)
- Npr2 (natriuretic peptide receptor 2)
- Slc26a7 (solute carrier family 26 member 7)
- Ezr (ezrin)
- Pbld1 (phenazine biosynthesis-like protein domain containing 1)
- Kcnma1 (potassium calcium-activated channel subfamily M alpha 1)
- Pnlip (pancreatic lipase)
- Comt (catechol-O-methyltransferase)
- Slc52a3 (solute carrier family 52 member 3)
- Snx10 (sorting nexin 10)
- Cartpt (CART prepropeptide)
- Crhr2 (corticotropin releasing hormone receptor 2)
- Pls1 (plastin 1)
- Lipa (lipase A, lysosomal acid type)
- Fabp1 (fatty acid binding protein 1)
- Slco1a5 (solute carrier organic anion transporter family, member 1A5)
- Atp4a (ATPase H+/K+ transporting subunit alpha)
- Hrh2 (histamine receptor H 2)
- Il17a (interleukin 17A)
- Lima1 (LIM domain and actin binding 1)
- F11r (F11 receptor)
- Aco1 (aconitase 1)
- Arx (aristaless related homeobox)
- Sox9 (SRY-box transcription factor 9)
- Scarb1 (scavenger receptor class B, member 1)
- Rplp1 (ribosomal protein lateral stalk subunit P1)
- Cel (carboxyl ester lipase)
- Cracd (capping protein inhibiting regulator of actin dynamics)
- Lep (leptin)
- Strap (serine/threonine kinase receptor associated protein)
- Slc35g1 (solute carrier family 35, member G1)
- Tjp2 (tight junction protein 2)
- Nkx2-3 (NK2 homeobox 3)
- Ugcg (UDP-glucose ceramide glucosyltransferase)
- Muc4 (mucin 4, cell surface associated)
- Ldlr (low density lipoprotein receptor)
- Htr4 (5-hydroxytryptamine receptor 4)
- Vil1 (villin 1)
- Tff2 (trefoil factor 2)
- Tff1 (trefoil factor 1)
- Enpp7 (ectonucleotide pyrophosphatase/phosphodiesterase 7)
- Mogat2 (monoacylglycerol O-acyltransferase 2)
- Folh1 (folate hydrolase 1)
- Npc1 (NPC intracellular cholesterol transporter 1)
- Neurog1 (neurogenin 1)
- Cd36l1 (CD36 molecule like 1)
- Slc9a4 (solute carrier family 9 member A4)
- Aqp5 (aquaporin 5)
- Il10ra (interleukin 10 receptor subunit alpha)
- Slc4a9 (solute carrier family 4 member 9)
- Fabp2 (fatty acid binding protein 2)
- Slc5a1 (solute carrier family 5 member 1)
- Tifab (TIFA inhibitor)
- Kcnq1 (potassium voltage-gated channel subfamily Q member 1)
- LOC134486712 (platelet glycoprotein 4-like)

GO term: digestion
The whole of the physical, chemical, and biochemical processes carried out by multicellular organisms to break down ingested nutrients into components that may be easily absorbed and directed into metabolism.
Identifier: GO:0007586
Parent terms: is a multicellular organismal process
Child terms with annotated genes: digestive system process (87); lipid digestion (13)
